# gga-miR-1627-3p

Organism: Gallus gallus
Source: miRDB v6.0
Method: targets predicted by MirTarget, scored from 50 to 100; a score above 80 is most likely real

Predicted targets, score 80 to 90 (3):
IFNAR1, KATNAL1, SYT2

Predicted targets, score 90 to 100 (1):
PHF2

Transcript models since retired from RefSeq, score 80 or more (2):
- XM_015293435
- XM_015287743
